PMC9792197-aging-14-204418-s004.xlsx-Diff Data UP-Annotation
Homo sapiens, Enrichr library Rummagene signatures

Study: PMC9792197
Set type: gene sets mined from supplementary tables of open-access papers
Resource: https://rummagene.com/

Labelled up (254):
RGS4, THBD, PLA2G4A, MMP9, FGF1, SIGLEC15, SLAMF8, SP100, CXCL1, GPR68, ANTXR2, KCNK1, SERPINB8, RGS3, CCDC88C, LCP1, NLRP3, GJB2, NAV3, WNT5A, SPRY2, CDA, KLRC1, FGF5, TM4SF19,
XDH, GALNT3, SOD2, SEC24A, ECE1, MTHFD2L, RPSA2, TMEM156, ADAMTS18, CXCL5, RAP1A, CDKN1A, SLC7A11, ANXA8, RPSA, MEF2D, GDF15, SERP1, CHST1, PTGS1, TNF, PNP, OAS1, IL4I1, MARCHF4,
CCRL2, CA13, ARL5B, CXCL3, PHLDA1, TAF13, LRIF1, SETBP1, SAA2, PLAU, TPCN1, HBEGF, PRDM8, SGPP2, CXCL2, SCG5, SLC19A2, CCL2, PTPRR, ADAMTS9, STC2, CD40, HMGA2, CORO2B, KRTAP2-3,
ARHGDIB, IRF9, NECAP2, RASA3, CNEP1R1, EMP1, WIPI1, NT5E, CCL20, INAVA, DNER, PALM2AKAP2, CLEC4E, SUN3, APOL1, GOLT1A, NFKBIE, FAM167A, STEAP1B, CXCL6, PTPRN2, REC8, FBXO32, ANXA8L1, NCOR2,
P2RY2, LACC1, ACKR3, KLRC4, F3, MZT1, ISG20, ISM1, SLC17A5, SEMA3C, MLKL, EPSTI1, GBP3, SIRPG, APOL2, GSAP, SUSD6, TNFAIP3, VDR, SAA1, B3GNT7, SLC1A3, SRGN, PAPPA, RCAN1,
SEMA7A, IFI44, OAS3, NCF2, KCNK6, TENT5C, KCNK3, APOL4, NTM, TMEM158, MYO10, CCDC15, IRAK2, LPXN, IFI44L, ELK3, KLRC2, TCP11L1, GDPD5, BCL2A1, SLFN5, COL13A1, CTSW, BMPER, ENTPD7,
C1QTNF1, DNAJB9, C3, RFX8, CD82, PTX3, ADORA2B, RIGI, CSGALNACT2, TLR2, GBP1, PDE4DIP, EIF4A2, MMP1, CTSS, CCL5, AREG, JARID2, HAS2, FZD8, MPP4, RPS6KA5, NDEL1, CSF2, APOL3,
LTB, HMOX1, HERPUD1, ICAM1, PODXL, LAMB3, OTUB2, CD83, KRTAP2-1, SEMA3A, ITGA2, PPIF, PDCD1LG2, KLF4, ARG2, LRIG1, PLAUR, TRAF1, BBOF1, GEM, ARHGAP22, STC1, SERPINB2, KRTAP2-2, MMP14,
SLCO4A1, STK17B, TRIM55, FAM43A, G0S2, USP36, DNAJB6, SLC39A13, ARHGAP26, CXCL11, SAA4, CYLD, STEAP1, MAFF, AFF3, MFSD2A, GPR180, COL17A1, INHBA, DNMBP, KRTAP2-4, LY96, VEGFC, ZNF697, NHSL1,
ARID3B, SERPIND1, ELL2, ETV5, SERPINB7, MAP4K4, GBP2, SPOCD1, ROBO4, SLC37A2, ADTRP, PLAT, SELENOS, LAPTM5, DUSP6, IL6, TAP1, SMIM29, ALOX5AP, ETS1, FAM107B, EPHB1, ATP6V0D2, GLYR1, DOCK4,
VEPH1, LAMC2, IFIH1, SIRPB1
